Organism: Homo sapiens
Source: DisGeNET, all sources
Class: Disease or Syndrome

Score 0.3 or more (15):
- AR (androgen receptor)
- SRD5A2 (steroid 5 alpha-reductase 2)
- PARP1 (poly(ADP-ribose) polymerase 1)
- RHOA (ras homolog family member A)
- ABCC2 (ATP binding cassette subfamily C member 2)
- CRH (corticotropin releasing hormone)
- MTHFR (methylenetetrahydrofolate reductase)
- PRKAR1A (protein kinase cAMP-dependent type I regulatory subunit alpha)
- SUPV3L1 (Suv3 like RNA helicase)
- VDR (vitamin D receptor)
- ZFP36 (ZFP36 zinc finger CCCH-type)
- TNFRSF10A (TNF receptor superfamily member 10a)
- BRD4 (bromodomain containing 4)
- ZDHHC13 (zDHHC palmitoyltransferase 13)
- HR (HR lysine demethylase and nuclear receptor corepressor)

Score 0.1 to 0.3 (44):
EDA2R, FGF5, HDAC9, DKK2, RUNX1, CRHR1, EBF1, EIF3E, IRF4, MAPT, MKLN1, OPHN1, TBX15, SSPN, SLC14A2, FAM53B, EMC2, HEPH, EDAR, FAF1, KLF15, MEMO1, MRPS22, THADA, WNT10A,
LRMDA, DPY30, GORAB, DRAIC, CIROZ, SPPL2C, OFCC1, LINC00670, KANSL1, RSPO2, PKMP2, MAPT-AS1, LINC01432, ARL17B, HOXD-AS2, MKLN1-AS, GORAB-AS1, LINC01427, LINC02210-CRHR1

Score below 0.1, mostly text-mined (32):
AGA DKK1 KLK3 CD34 CTNNB1 IGF1 GGCT XIAP STS C4BPA CASP3 CDKN2A COL17A1 CRP VCAN CYP17A1 FGF2 LEP CD200 NFE2L2 PPARA PRNP SHBG SRD5A1 PRDX2
NCOA4 ABCB6 CARD14 JMJD1C MIR106B MIR221 MIR410

Disease: Alopecia, Male Pattern
UMLS: C4083212
